Gene set: Nef and signal transduction
Species: Homo sapiens
Database: Harmonizome dataset Reactome Pathways
Link: http://www.reactome.org/PathwayBrowser/#/R-HSA-164944
Set type: pathway
Association: protein-pathway associations from curated pathways
Measurement: association by literature curation

Genes (8):
CD247 DOCK2 ELMO1 FYN HCK LCK PAK2 RAC1
